Relations of Homo sapiens PPP3R1 in curated interaction databases, through Pathway Commons

PPP3R1 interacts with AGRN (BioGRID) [PMID 29872149]; AKAP5 (IntAct/DIP) [PMID 22343722]; ARHGAP22 (IntAct/BioGRID) [PMID 28514442, 33961781]; BCL2 (IntAct) [PMID 15757646]; CABP1 (BioGRID) [PMID 11108966]; CABP2 (BioGRID/HPRD) [PMID 11108966]; CABP5 (BioGRID) [PMID 11108966]; CALM1 (BioGRID) [PMID 33961781, 35271311]; CALM2 (IntAct/BioGRID) [PMID 15757646, 33961781, 35271311]; CALM3 (BioGRID) [PMID 33961781, 35271311]; CDR2 (IntAct/BioGRID) [PMID 28514442, 33961781]; CHRNA6 (IntAct/BioGRID) [PMID 27107012]; CRTC1 (BIND) [PMID 15589160]; CRTC2 (IntAct/BioGRID) [PMID 28514442, 33961781]; CSAG1 (IntAct) [PMID 32761762]; CSAG2 (IntAct) [PMID 32761762]; CSAG3 (IntAct) [PMID 32761762]; CSN2 (BioGRID) [PMID 33961781]; DEFA1 (IntAct/BioGRID) [PMID 28514442, 33961781]; DEFA1B (IntAct/BioGRID) [PMID 28514442, 33961781]; DGUOK (IntAct/BioGRID) [PMID 28514442, 33961781]; DNAJC8 (BioGRID) [PMID 33961781]; ELAVL1 (BioGRID) [PMID 19322201]; ESS2 (IntAct/BioGRID) [PMID 28514442, 33961781]; FAM163B (BioGRID) [PMID 33961781].
PPP3R1 interacts with FCGR2A (IntAct/BioGRID) [PMID 26186194, 28514442, 33961781]; FKBP1A (BIND) [PMID 7543369]; GPM6A (BioGRID) [PMID 33961781]; GRIK2 (BIND) [PMID 16102538]; GSK3A (BioGRID) [PMID 33961781]; H2AP (BioGRID) [PMID 33961781]; HAX1 (BioGRID) [PMID 33961781]; HOXC5 (BioGRID) [PMID 33961781]; IGF2BP3 (BioGRID) [PMID 33961781]; IGFBP6 (IntAct/BioGRID) [PMID 28514442, 33961781]; IQCB1 (IntAct/BioGRID) [PMID 21565611]; KCNK18 (BioGRID) [PMID 33961781]; KLRG2 (IntAct/BioGRID) [PMID 28514442, 33961781]; LIME1 (BioGRID) [PMID 33961781]; MAP3K5 (IntAct/HPRD) [PMID 16648474]; MAPT (IntAct) [PMID 35063084]; MYH7 (IntAct/BioGRID) [PMID 26496610]; NAP1L2 (IntAct/BioGRID) [PMID 21988832]; NFATC1 (IntAct/BioGRID/HPRD) [PMID 16473827, 28514442, 33961781]; NUFIP1 (IntAct/BioGRID) [PMID 28514442, 33961781]; PABIR1 (IntAct/BioGRID) [PMID 26186194, 28514442, 33961781]; PDE4D (BioGRID) [PMID 20647544]; PDHB (IntAct/BioGRID) [PMID 26186194, 28514442, 33961781]; PICK1 (BioGRID) [PMID 18755154]; PMEPA1 (BioGRID) [PMID 33961781].
PPP3R1 interacts with PPIA (BIND/BioGRID/HPRD) [PMID 12218175, 12357034]; PPP3CA (BIND/IntAct/DIP/BioGRID) [PMID 8524402, 12218175, 12357034, 19896943, 21516116, 22343722 and 13 more]; PPP3CB (IntAct/BioGRID) [PMID 27880917]; PPP3CC (IntAct/BioGRID) [PMID 26186194, 27880917, 28514442, 32296183, 33961781]; PRKAR2A (IntAct/DIP) [PMID 22343722]; PRR3 (BioGRID) [PMID 33961781]; PSMA7 (BioGRID) [PMID 21256111]; RASSF2 (BioGRID) [PMID 33961781]; RCAN1 (IntAct/BioGRID) [PMID 28514442, 33961781, 35914814]; RCAN2 (IntAct/BioGRID) [PMID 26186194, 28514442, 33961781]; RCAN3 (IntAct/BioGRID) [PMID 26186194, 28514442, 33961781]; SMPD3 (IntAct/BioGRID) [PMID 28514442, 33961781]; SOX15 (BioGRID) [PMID 33961781]; SPATA33 (BioGRID) [PMID 33961781]; SRBD1 (IntAct/BioGRID) [PMID 28514442, 33961781]; TINF2 (IntAct/BioGRID) [PMID 26496610]; TMCC3 (BioGRID) [PMID 33961781]; TMEM200A (IntAct/BioGRID) [PMID 28514442, 33961781]; TNS4 (BioGRID) [PMID 33961781]; TP53 (BioGRID) [PMID 23443559]; TRAF3 (BioGRID) [PMID 22715070]; TRIM25 (BioGRID) [PMID 29117863]; TRIM41 (BioGRID) [PMID 33961781]; USP14 (IntAct) [PMID 19896943].
PPP3R1 is affected by calcium(2+) (IntAct) [PMID 8524402, 8631904, 9660947, 11015619, 11123943, 14681455 and 9 more]; iron(3+) (IntAct) [PMID 8524402, 8631904, 9660947, 11015619, 11123943, 14681455 and 9 more]; zinc(2+) (IntAct) [PMID 8524402, 8631904, 9660947, 11015619, 11123943, 14681455 and 9 more].
PPP3R1 is in a complex with AKAP5 (IntAct) [PMID 11015619, 14681455]; CALM2 (IntAct) [PMID 8524402, 8631904, 9660947, 11015619, 11123943, 14681455 and 9 more]; FKBP1A (CORUM) [PMID 8524402]; PPP3CA (IntAct/CORUM) [PMID 8524402, 8631904, 9660947, 9794241, 11015619, 11123943 and 10 more]; PPP3CB (IntAct) [PMID 8631904, 9660947, 9794241, 11015619, 11123943, 14681455 and 6 more]; PPP3CC (IntAct) [PMID 8631904, 9660947, 9794241, 11015619, 11123943, 14681455 and 6 more].